Organism: Homo sapiens
Source: Harmonizome dataset GO Biological Process Annotations 2025
Set type: biological process
Association: gene-biological process associations from curated gene annotations
Measurement: association by literature curation

Genes (9):
- LOC107987479 (cytochrome P450 2D6)
- CYP2E1 (cytochrome P450 family 2 subfamily E member 1)
- CYP2C19 (cytochrome P450 family 2 subfamily C member 19)
- CYP1A2 (cytochrome P450 family 1 subfamily A member 2)
- ALDH3A2 (aldehyde dehydrogenase 3 family member A2)
- CYP2C9 (cytochrome P450 family 2 subfamily C member 9)
- PLPP6 (phospholipid phosphatase 6)
- FDFT1 (farnesyl-diphosphate farnesyltransferase 1)
- CYP3A4 (cytochrome P450 family 3 subfamily A member 4)

Gene set: terpenoid metabolic process
The chemical reactions and pathways involving terpenoids, any member of a class of compounds characterized by an isoprenoid chemical structure and including derivatives with various functional groups. (Gene Ontology, GO_0006721)
Link: http://amigo.geneontology.org/amigo/term/GO:0006721
